Relations of Homo sapiens FAM91A1 in MSigDB transcription factor motif sets, through Pathway Commons

FAM91A1 has its expression controlled by CDX2; CEBPA; CEBPB; CEBPD; FOXO4; GATA1; GATA6; GFI1; HAND1; HNF4A; HOXA4; HOXA9; JUN; LEF1; MECOM; MEIS1; MYB; NF1; POU6F1; ZIC2; ZIC3.